Disease: Epilepsy
Species: Homo sapiens
Database: DisGeNET, all sources
UMLS: C0014544
Class: Disease or Syndrome

Score 0.3 or more (114):
SCN8A, GRIN2B, ABCB1, SLC12A5, PCDH19, SLC6A1, SCN1A, SCN2A, CACNA2D2, BDNF, CHD2, GABRG2, GFAP, GRIN2A, KCNQ2, MECP2, NPY, POLG, SLC1A2, CDKL5, STXBP1, TSC1, TSC2, CNTNAP2, PRRT2,
HCN1, GABRB3, SYNGAP1, GNAO1, MEF2C, SMC1A, IQSEC2, AKT1, FOXG1, SCN9A, SLC12A2, POMC, SLC1A1, UBE3A, ALB, FLNA, GABRB2, GRM1, KCNH1, SLC35A2, STX1B, DNM1, EEF1A2, HNRNPU, TGFB1,
KDM5C, WDR45, NEXMIF, CACNB4, FGFR3, SLC1A3, SLC4A10, CHRM2, DDX3X, DYRK1A, EIF2S3, FOS, FOSB, GLUD1, GPX1, KCND2, NPY2R, PIGH, PURA, KCNAB2, STAMBP, KCNH5, ZDHHC9, PCDH12, RARS2,
ALG13, LMAN2L, RAB39B, ACTG1, ADRA2A, ASTN1, CHRM1, ERN1, FOLR1, GAD2, IL1B, IL6, ILK, OPRD1, OPRM1, P2RX4, SELENOW, SNAP25, TNF, TXNRD1, VDAC1, VDAC2, SPARCL1, SLC5A6, PIGQ,
LGI1, SETD1A, CERT1, P2RX2, AUTS2, TANC2, ANKRD11, ARID1B, L2HGDH, ASXL3, EIF2A, EARS2, KCNT2, AGMO

Score 0.1 to 0.3 (100):
KCNA1, GRIA1, SYN2, ALDH5A1, MAPT, NR1I2, GAPDH, CDYL, SIRT1, S100B, CAMK2D, GRM8, RELA, RGS4, ATP1A2, BCL2L2, BDKRB1, BDKRB2, BMP4, C1QA, CAPN1, HES1, MIF, NF2, PPIA,
SLC2A1, SLCO1A2, TH, BECN1, BSN, SLC13A5, ATP1A3, MTR, CAMSAP2, CPA6, CHRM3, TSHR, HDAC9, WDR37, TBCK, AMPD2, APOE, BBS1, CACNA1A, CHRNA4, ABCC2, CYP2C19, CYP2C9, DCX, DIAPH1,
EPHB1, MTOR, GAD1, GRIA2, HLA-B, HMGB1, HTC2, KCNJ10, KCNQ3, MT-CO3, MTHFR, P2RX7, PIK3CA, PTGS2, PTPRD, PEX5, SCN3A, MATN4, UBE4A, DEPDC5, SEC24D, SV2A, ARFGEF2, TBC1D9, COTL1,
PTPN23, OTUD6B, INO80, KMT2E, PCDHB4, OLFML3, TBC1D24, KCNT1, CRAMP1, BCO2, TUBA3E, C12orf57, EFHC1, TSEN15, DMBX1, SYT2, CEP128, ARX, ZDHHC24, IQCM, MAST4, LINC03041, LINC00558, LINC02109, SCN1A-AS1

Score below 0.1, mostly text-mined (998):
GABRA1, GLUL, KCNJ11, PIK3CB, PIK3CD, PIK3CG, SCN1B, UGT2B7, ADK, FMR1, HSPA4, IL1A, PTEN, PVALB, SYN1, TLR4, NRXN1, ABCG2, IDH1, KCNMA1, NFE2L2, PAFAH1B1, PTPN4, SRPX2, MIR134,
MIR146A, ARSD, TSPO, CSTB, EPHX1, GABBR1, GRM2, LRP2, SLC12A3, ARHGEF9, MCF2L, WWOX, RBFOX1, BRAF, CLCN2, CNR1, CYP3A5, DMD, GJA1, HIF1A, KCNH2, LEP, LETM1, MMP9, MT-CO2,
PRNP, RELN, REST, SOD2, TAC1, ABCB6, GPHN, TESC, FOXP2, PRICKLE1, MALAT1, MTCO2P12, ACHE, ALDH7A1, AZGP1, HCN2, TPP1, CRP, CYP3A4, EPHB2, GABPA, GABRD, GRIN1, GRM5, IL10,
KCNA2, KCNB1, KCNQ1, ABCC1, MAPK1, VEGFA, ZEB2, PLPBP, NEDD4L, SZT2, SMUG1, GAL, UGT1A6, UGT1A4, PNPO, LGI2, MBD5, TWNK, FAM20C, PCDH10, MIR155, MIR21, AGER, APP, AQP4,
BAD, CACNA2D1, CAMK4, CASP3, CD34, CDK5, CHRNA2, CHRNA7, CLCN4, CREB1, CSF2, CYP2B6, CYP2C18, CYP2D6, DLG4, EGR1, CLN8, EPO, GABRA2, GRIA3, GRIK2, GRM3, GRM7, GSK3B, KCND3,
LAMC2, LTBP3, MYD88, NHS, NTRK2, PCMT1, PLCG1, PPP3CA, PSEN1, PTH, RASGRF1, REN, RPS19, CCL2, SLC6A4, SLC6A8, SOX2, SPAST, SRF, STAT3, TFPI, VDR, VIM, VIP, EPM2A,
NPRL3, TNFSF14, CACNA1H, PPIG, FARS2, RALBP1, PLCB1, PIGN, PANX1, HCAR1, VARS2, ADGRV1, SHANK3, RBFOX3, MIR106B, MIR132, MIR145, C20orf181, ADAM10, ADORA1, TLE5, JAG1, ALPL, APOBEC1, ATP7A,
BCL2, CACNA1D, CALB1, CALB2, CALCA, SCARB2, CDH1, CHRNB2, CLCN1, CLU, CMA1, COMT, COX8A, CSF1R, CTSD, DBH, DECR1, DRD2, ESR1, FGF12, FGF13, FN1, GABRA6, GCG, GDNF,
GNAQ, GRIK1, GRIN2D, NR3C1, GRM4, GSTM1, GSTM2, NRG1, HSP90AA1, HSP90AB1, IDH2, IGF1, IGHE, IL4, IL17A, IDO1, KCNC1, KCNK3, KNG1, MAP6, MARS1, MDM4, MEF2A, MSH3, MT-CO1,
MT-TK, NGF, OTX1, PAK3, PDGFB, PDPK1, PIGA, PLXNA1, PRL, PTGS1, BRD2, RORA, RORB, RPL10, ACSM3, SCN2B, SCN5A, SLC4A3, SLC6A3, SLC6A12, SLC16A1, SLC22A1, SMS, SNCA, SOD1,
SOS1, SPTAN1, SRI, SST, STX1A, SYP, SYT1, TAP1, TAT, TCF4, THBS1, TK2, TLR3, TP53, TRPM2, TUBB2A, UCHL1, VRK2, WAS, TUBA1A, GLRA3, JRK, ADAM23, SUCLA2, SYNJ1,
SGCE, CACNA1G, KCNQ4, ADGRG1, ZFYVE9, PTGES, CLOCK, MVP, ABCC5, TOMM40, LIAS, CNKSR2, SETD1B, CYFIP1, BACE1, FRRS1L, KIF4A, SPDEF, PART1, HPGDS, MCAT, SGSM3, MCTS1, KCNK9, ADAM22,
MARCHF1, KCNQ5, CELF4, RGMA, PDXP, SLC17A6, GJD2, SHROOM4, NUFIP2, KLHL1, MAGEE1, TRPV4, NARS2, SLA2, PHF6, STRADA, DBA2, SIK1, TMTC3, HCA1, SAMD12, MIR187, MIR196B, STARD7, UCA1,
SYCE1L, FAME3, A1BG, ABAT, ABCA1, ABCA2, ABR, ACADS, ASIC2, ACR, ACP1, ACTB, ADA, ADARB1, ADCYAP1, ADORA2A, PARP1, ADRA1D, ADRA2B, AFM, AGTR1, AGTR2, ABCD1, ALOX15, AMT,
ANK2, ANXA1, APBA2, APLP1, APRT, AQP1, AQP6, AR, PHOX2A, ARSA, ASAH1, ASCL1, ZFHX3, ATF3, ATM, ATP6V1A, ATP6V1B2, ATRX, BBS4, BCHE, BCL9, BCS1L, BNIP3, CAPN5, CACNA1B,
CACNA1C, CACNA1E, CACNA1S, CASP8, CASP9, CAT, RUNX2, KRIT1, CD36, CD38, CD68, CDK1, CDX2, CHI3L1, CISH, AP2M1, CLC, CLCN7, CLTC, PLK3, CNN3, CNP, CNR2, COL1A1, COL2A1,
COL4A1, COL4A5, CP, CPA1, CPT1A, CREBBP, CRIP1, CRIP2, CSNK1E, CSNK2B, CTAA1, CTNNB1, CTNND2, CUX1, CX3CR1, CYBB, CYP1A1, CYP1A2, CYP19A1, DAG1, DAP, DAPK1, ACE, DDIT3, DHCR24,
DLG3, DLX1, DLX2, DNAH8, DNMT3A, DXO, DPP4, DPYSL2, DPYSL3, DRD4, DSCAM, ECM1, EEF1B2P2, EEF2, EFNB3, EGFR, EGR3, ELAVL2, ELN, ENO2, EPHA3, EPRS1, ERBB4, ESR2, EXT1,
F2, F2R, F9, FABP7, PTK2B, FEB1, FGFR1, AFF2, FOSL2, FYN, GABRA3, GABRA4, GABRA5, GABRR2, GALR1, GAP43, GC, OPN1MW, GFER, GHRH, GJB2, GLI3, GLO1, GLP1R, GLRA1,
GLRA2, GLRB, GLUD2, FFAR1, GRK5, GRIA4, GRIK4, GRIN2C, CXCL1, GSTT1, HCLS1, HCRT, HDAC2, HIP1, HK1, HLA-A, HNF4A, HOXD@, HSPB1, HSPB2, HSPG2, HTR1A, HTR2A, ICAM1, IDS,
IFNG, IGFALS, RBPJ, IL1RN, IL2, IL2RB, CXCR2, IL13, INS, INSR, ITGA5, JUN, JUNB, JUND, KCNJ6, KCNK2, KIF5A, KIF5C, KIF22, KRAS, KRT5, KRT10, LAIR1, LAMB1, LEPR,
LIFR, LMNA, LNPEP, LPA, LPL, CAPRIN1, ME2, MFAP1, MGAT1, KMT2A, MLLT3, FOXO4, MMP2, MMP3, ALDH6A1, MOG, MPO, MST1, MT-CYB, MTHFD1, MT-ND6, NR4A2, MTRR, MUSK, NEFL,
NEUROD1, NFKB1, NGFR, NNMT, NONO, NOS3, CCN3, NRAS, NSF, NT5E, NTF3, NTRK1, NUP98, ODC1, OPHN1, OPRK1, OPRL1, P4HB, PAM, PAX3, PAX6, PCDH7, PCP4, PDHA1, PDYN,
CFP, PHEX, SERPINB6, PITX2, PLA2G1B, PLA2G4A, PLAT, PLAU, PLN, PLP1, POU2F1, PPARA, PPARG, MED1, PPP1CB, PTPA, PRKCA, PRKCB, PRKCD, PRKG2, MAPK8, MAPK10, PRODH, PROS1, WNK3,
TAS2R38, PTCH1, PTHLH, PVT1, QARS1, MOK, RAN, RARRES2, RET, RPS27A, RYR2, S100A10, TSPAN31, SC5D, SCN4A, SCN7A, SCNN1D, SGK1, SH3GL2, SHBG, SHMT1, ST3GAL3, SLC5A2, SLC6A9, SLC6A11,
SLC6A13, SLC8A1, SLC8A3, SLC9A1, SLC12A1, SLC18A2, SLC18A3, SLC20A2, SOX11, SP1, SSTR1, VAMP2, TACR1, CNTN2, TCF3, TCOF1, TERT, TFCP2, TGIF1, NKX2-1, TLE4, TRAPPC10, TNFRSF1B, TP73, TPO,
CRISP2, TRAF1, TRH, TRIO, TRPC5, TUBG1, UBC, UBTF, UCP2, UGT1A, UGT2B15, UGT8, NR1H2, UROD, VARS1, VCAM1, VCP, BEST1, TRPV1, YWHAG, KCNAB1, BAG6, CCDC6, KMT2D, ST8SIA2,
SLC7A5, PLA2G6, RECK, CUL4B, SEMA7A, GEMIN2, DGKE, DEGS1, KHSRP, TNFSF11, NPFF, RTCA, RNASET2, AKR1C3, KCNK5, NAPA, DPM2, NRP2, CFLAR, PHOX2B, TOP3B, AP3D1, WASL, HSPB3, AIFM1,
SLC28A1, SCAF11, ARHGEF2, SLC16A7, SLC33A1, HACD1, MSC, PDLIM7, NHERF2, KL, NRXN3, ADIPOQ, HOMER1, PICK1, ABCG1, RAPGEF2, HDAC4, KEAP1, DNAJC6, ELMO1, GAB2, MAGI2, FIG4, SV2B, SLC12A6,
AKT3, HCN4, DNM1L, ABCC9, PQBP1, ARPC2, ATP6AP2, DHRS9, TNK2, CNKSR1, BCKDK, MARCHF6, MMDK, LAMC3, CACNG2, TUBA1B, TUBB3, RACK1, HAX1, FST, CAP1, DEAF1, ARFGEF1, SORBS1, NPRL2,
CAMKK2, TNFSF13B, GNB5, OGA, RAI1, CHL1, NES, CPLX1, PNPLA6, EHMT2, FASTK, AP3M2, SLC27A4, GTF2A1L, STON1, ZWINT, PSIP1, KLK8, SLCO2B1, PARK7, GABARAP, SYNPO, PHLDA1, NTNG1, ARHGEF15,
SV2C, KDM1A, EMC1, POGZ, CIC, MAPK8IP3, PMPCA, RHOBTB2, PACS2, SMG6, SATB2, CUX2, SYNM, PUM2, CRTC1, SIRT3, SLC35A3, BRD4, ZFYVE26, RBFOX2, ATP6V0A2, SLC7A11, FTSJ1, SHC2, PRDX5,
DCAF13, PARS2, PHGDH, GREM1, ELP4, NPTN, FOXD3, SIGLEC7, LAT, SND1, FOXP1, CNTN6, APEX2, BHLHE22, DESI1, REM1, SETD2, ZDHHC8, EEF2K, ALG6, UBQLN1, KCNIP3, PIK3R4, DUOX2, SLC45A1,
EJM2, EXOSC3, ATL1, NDUFA13, RMDN1, IER3IP1, TLR7, SUCO, ISYNA1, LGSN, PIGT, BCL11A, PTOV1, DUOX1, TSPEAR, NANS, KCNK10, TREM2, SMOX, TMCO1, UGT1A9, UGT1A3, PDP1, LEPROT, FBLIM1,
CNNM2, RMDN3, RHOT1, CHDH, FOXRED1, CHD7, SYBU, PACS1, ERMARD, SCN3B, ANKH, PANX2, SLC2A4RG, COQ8A, SLC17A7, TIGAR, GOPC, CHMP1B, ABHD6, HECW2, SORCS2, NLGN2, CACHD1, TRIB3, CREBZF,
PRM3, GAS5, NAPB, ABCG4, IRF2BPL, NSD1, GORASP1, MICAL1, P2RY12, NDRG4, WNK1, LRFN4, TRPM8, FTO, SLC52A2, HSPBAP1, TBL1XR1, SLC25A22, TRPM3, SPG11, TARS2, SRCIN1, COL18A1, TMX1, NIPA2,
CCM2, SNX25, UQCC2, NKX6-2, NTNG2, SPZ1, TMEM25, SLC7A3, WDR73, CNTNAP4, CHRFAM7A, SLC25A21, KCNH7, ZNF804A, TIMM50, PIGM, TRMT10A, CADPS2, NLRP3, MIR155HG, TNFRSF13C, NUS1, GRIN3B, NIPA1, SEZ6,
HSPB6, SLC44A3, ACMSD, MPLKIP, SLC32A1, TRPM6, RSS, OR2AG1, PWAR1, RMDN2, KCTD7, SLC35G1, LGI4, PRICKLE2, KCNV2, PRSS55, C9orf72, ZSCAN25, BRAT1, SLC35F1, CALHM1, NPAS4, NEAT1, KANSL1, PIGW,
SLC9A9, STON1-GTF2A1L, CELIAC5, CPP, TGM6, COL6A4P1, ZACN, NHLRC1, ELFN1, MIR125A, MIR141, MIR149, MIR15A, MIR16-1, MIR181C, MIR183, MIR200C, MIR203A, MIR206, MIR211, MIR212, MIR23A, MIR27A, MIR30A, MIR34C,
MIR323A, TARP, RNASE12, MIR378A, MIR499A, MIR487A, MT1XP1, MIR542, MIR421, MIR597, OPN1MW2, CCR2, MIR147B, FECD2, MIR1183, FTX, ECT, LINC01672, MICA, PPR1, PSC, PGR-AS1, OPN1MW3
